# epidermal growth factor receptor signaling pathway (GO:0007173)

Organism: Caenorhabditis elegans
Source: WormEnrichr library GO Biological Process GeneRIF Predicted zscore
Set type: genes predicted for the term from their co-expression with genes already linked to it

Genes (200):
ttyh-1, agr-1, rsf-1, unc-44, lgl-1, syd-9, ZK287.1, nhr-25, let-526, R03H10.2, unc-70, miz-1, F52G3.1, T09B4.5, C06E7.4, dys-1, magi-1, sma-9, sdpn-1, F53B3.5, B0198.3, C11E4.6, dgn-1, unc-5, spc-1,
ncam-1, F10G8.8, tol-1, shn-1, sup-37, sup-26, kal-1, rgl-1, hlb-1, ten-1, somi-1, lam-3, zfp-1, ttx-1, ham-2, madd-2, F43B10.1, ztf-6, unc-6, dpy-22, egl-46, T19C3.4, zag-1, inx-5, rig-1,
ddr-1, wrk-1, magu-2, nab-1, osg-1, efn-2, R148.5, egl-30, frm-5.1, ptp-3, igcm-3, syg-2, cey-1, fln-2, elt-3, syd-2, sax-3, ftt-2, igcm-1, csnk-1, ced-11, toca-1, smp-1, unc-83, mig-6,
F20C5.6, cutl-28, F26F12.3, Y75B8A.6, unc-112, F14B8.5, lin-59, dsh-1, rho-1, lin-17, frm-7, tsp-14, F14B4.1, Y67D8C.9, nlr-1, Y64G10A.7, ptp-1, gei-8, magu-4, dlg-1, din-1, flcn-1, bam-2, ldb-1, bed-2,
cwn-2, tmc-2, pros-1, scd-1, mig-10, hmr-1, ina-1, dpy-21, hbl-1, cnt-2, cam-1, vab-3, ceh-6, cst-1, pxd-1, mig-15, W06H8.6, ptrn-1, atf-6, apl-1, M03D4.4, ncx-3, F57G12.1, T02E9.5, cbp-1,
K10C3.4, pac-1, daf-19, gei-4, F11D5.1, ebax-1, nsy-4, gid-2, afd-1, aat-3, apb-1, F57A8.1, grdn-1, plx-2, crb-1, jac-1, nsy-1, ifa-3, F07C6.4, uig-1, alg-1, lrch-1, chd-7, bicd-1, C06B8.7,
myrf-2, dpy-27, C17H11.6, sym-1, snf-1, lit-1, F46H5.4, cdh-9, egl-27, C16H3.3, sdn-1, C02B10.3, mab-20, jmjd-3.1, frm-2, set-19, tag-278, blmp-1, ajm-1, dip-2, hpk-1, ceh-27, cest-17, tlp-1, lron-11,
hmp-1, chts-1, atf-2, asd-2, arrd-25, dex-1, pha-4, egl-44, ddr-2, cdh-3, unc-84, sup-12, ceh-20, ttbk-7, mec-8, pat-9, unc-73, pptr-1, mig-38, sym-2, W03G11.4, F33G12.6, C05A9.2, K09F5.6, let-19
